GO term: pH-gated chloride channel activity
Species: Bos taurus
Database: Gene Ontology annotations
Description: A gated channel activity that enables the transmembrane transfer of a chloride ion by a channel that opens in response to a change in pH.
Identifier: GO:0061797
Parent terms: is a chloride channel activity; is a ligand-gated monoatomic anion channel activity; is a pH-gated monoatomic ion channel activity
Aspect: molecular function
Evidence codes: IEA electronic annotation; ISS sequence or structural similarity

Genes annotated directly (1):
- PACC1 (proton activated chloride channel 1): enables, ISS; IEA
